Organism: Homo sapiens
Source: miEAA, miRBase Family precursor

microRNAs (5):
- hsa-mir-15a
- hsa-mir-16-2
- hsa-mir-195
- hsa-mir-16-1
- hsa-mir-15b

microRNA set: mir-15
